Organism: Dictyostelium discoideum
Source: Gene Ontology annotations
Aspect: molecular function
Evidence codes: IBA biological aspect of ancestor; IEA electronic annotation; IMP mutant phenotype

Genes annotated directly (1):
- gsr (glutathione reductase): enables, IMP PMID:16678813; IEA; IBA

GO term: glutathione-disulfide reductase (NADPH) activity
Catalysis of the reaction: 2 glutathione + NADP+ = glutathione disulfide + NADPH + H+.
Identifier: GO:0004362
Synonyms: glutathione reductase activity; glutathione-disulfide reductase (NADP) activity; glutathione-disulfide reductase activity; glutathione-disulphide reductase activity
Parent terms: is a glutathione disulfide oxidoreductase activity; is a antioxidant activity; is a oxidoreductase activity, acting on a sulfur group of donors, NAD(P) as acceptor
